Gene list: PMC7823074-ciaa751 Suppl Supplementary Table 4.xlsx-Down-reg In DM-TB-Ensembl ID DMPK
Species: Homo sapiens
Database: Enrichr library Rummagene kinases
Study: PMC7823074
Set type: gene sets mined from supplementary tables of open-access papers
Resource: https://rummagene.com/

Genes (129):
ABCG1, ABL1, ABTB2, ADGRG1, ADGRG5, ADRB2, AGRN, AHDC1, AHR, ALDH6A1, ALOX15, ANKFY1, ARHGEF3, ASRGL1, ATP10A, ATRN, B3GAT1, BAHD1, BCL2L11, BLTP2, BLTP3A, CCR1, CMKLR1, CMPK2, CNNM4,
CNOT2, CX3CR1, DBR1, DDX60, DHX58, DUSP6, EPAS1, EPN2, FCHSD2, FGD6, FTO, GFM1, GLUD1, GLUD2, GNPTAB, GTF3C4, HELZ2, HERC6, HRH4, IFIT1, IFIT1B, IFIT2, IRF8, KBTBD11, KCTD10,
KDM4A, KHDRBS1, KLF4, KLRD1, LDLRAD3, LGR6, MAP2K1, MEF2C, MPEG1, MTOR, MX1, MX2, MYO6, NCAM1, NSUN2, NUP160, OAS2, OAS3, OSBPL5, OTOF, P2RY2, PC, PDGFRB, PIK3R3, PNPT1,
POFUT4, POP1, PPFIBP2, PPM1K, PRSS23, PTBP1, PTPRS, RAD54L2, RAI1, RAPGEF1, RCC2, RIGI, RIN2, RSAD2, RTN1, SEMA7A, SERPINB9, SGK1, SIGLEC1, SIGLEC24P, SIGLECL1, SLC20A1, SLC29A1, SLC37A2, SLFN11,
SLFN13, SMAD7, SMC1A, SMPD3, SNX29, SNX29P2, SPATS2L, ST3GAL5, SYTL3, TCF4, TENT5A, TFCP2, TGFBI, TNIK, TOR1B, TPCN1, TRERF1, TTC21A, TTC38, UNK, USP18, USP41P, UTRN, WDR11, WDR91,
YEATS2, ZBTB9, ZC3H7B, ZCCHC2
